negative regulation of type 2 immune response
Xenopus tropicalis, Gene Ontology annotations

Any process that stops, prevents, or reduces the frequency, rate, or extent of a type 2 immune response.

Identifier: GO:0002829
Synonyms: down regulation of type 2 immune response; down-regulation of type 2 immune response; downregulation of type 2 immune response
Parent terms: is a regulation of type 2 immune response; is a negative regulation of immune response
Regulates: negatively regulates type 2 immune response
Aspect: biological process
Evidence codes: IBA biological aspect of ancestor

Genes annotated directly (2):
- il27ra (interleukin 27 receptor subunit alpha): involved in, IBA
- il23r (interleukin 23 receptor): involved in, IBA
